Organism: Canis lupus familiaris
Source: Gene Ontology annotations
Aspect: molecular function
Evidence codes: IEA electronic annotation

Genes annotated directly (1):
- CREBBP (CREB binding protein): enables, IEA

Further genes annotated to more specific terms (1):
EP300

GO term: peptide lactyltransferase (CoA-dependent) activity
Catalysis of the reaction: (L-lysyl-[protein] + lactoyl-CoA = CoA + H+ + N(6)-lactoyl-L-lysyl-[protein].
Identifier: GO:0120300
Parent terms: is a acyltransferase activity, transferring groups other than amino-acyl groups
Child terms with annotated genes: histone lactyltransferase (CoA-dependent) activity (1)
